Organism: Rattus norvegicus
Source: Gene Ontology annotations
Aspect: biological process
Evidence codes: IBA biological aspect of ancestor; IDA direct assay; IEA electronic annotation; ISO sequence orthology; ISS sequence or structural similarity

Genes annotated directly (5):
- Dll1 (delta like canonical Notch ligand 1): involved in, ISS; ISO
- Eif2b5 (eukaryotic translation initiation factor 2B subunit epsilon): involved in, ISS; IEA; ISO
- Ror1 (receptor tyrosine kinase-like orphan receptor 1): involved in, IDA PMID:15095375
- Ror2 (receptor tyrosine kinase-like orphan receptor 2): involved in, IDA PMID:15095375
- S100a9 (S100 calcium binding protein A9): acts upstream of or within, ISO | involved in, IBA

Genes annotated directly: acts upstream of or within, ISO (11):
Tspan2, Drd1, Lamb2, Ager, Pou3f2, Tlr4, Vim, Gfap, Plp1, S100a8, Lamc3

Further genes annotated to more specific terms (23):
Adora2a, Agt, App, Bace2, C1qa, C5ar1, Cntf, Egfr, Fpr2, Grn, Ifng, Ifngr1, Il1b, Kras, Lrp1, Mt2, Naglu, Nf1, Psen1, Smo, Tnfrsf1a, Trem2, Zeb2

GO term: astrocyte development
The process aimed at the progression of an astrocyte over time, from initial commitment of the cell to a specific fate, to the fully functional differentiated cell. An astrocyte is the most abundant type of glial cell. Astrocytes provide support for neurons and regulate the environment in which they function.
Identifier: GO:0014002
Synonyms: astrocyte cell development
Parent terms: is a glial cell development; part of astrocyte differentiation
Child terms with annotated genes: forebrain astrocyte development (2); astrocyte activation (22)
